Disease: hepatic encephalopathy
Species: Drosophila melanogaster
Database: Alliance of Genome Resources disease annotations
Description: A brain disease that is characterized by loss of brain function, the occurrence of confusion, altered level of consciousness, and coma that results when the liver is unable to remove toxins from the blood.
Identifier: DOID:13413
Synonyms: Fulminant Hepatic Failure with Cerebral Edema; Hepatic Stupor; Hepatocerebral Encephalopathy; Portal Systemic Encephalopathy; portosystemic encephalopathy
Parent terms: is a syndrome; is a Metabolic Brain Diseases; is a Liver Failure; is a brain disease
Child terms with annotated genes: mitochondrial DNA depletion syndrome 3 (8); mitochondrial DNA depletion syndrome 15 (1); combined oxidative phosphorylation deficiency 1 (1)
Evidence codes: IEA electronic annotation

Associated genes (15):
- CG10226 (uncharacterized protein): marker via orthology, IEA based on Abcb1b (Rno)
- CG7140 (uncharacterized protein): marker via orthology, IEA based on G6pd (Rno)
- CG8916 (uncharacterized protein): marker via orthology, IEA based on Gabra1 (Rno), Gabrg2 (Rno)
- Gdh (Glutamate dehydrogenase): marker via orthology, IEA based on Glud1 (Rno)
- GluRIA (Glutamate receptor IA): marker via orthology, IEA based on Gria1 (Rno)
- GluRIB (Glutamate receptor IB): marker via orthology, IEA based on Gria1 (Rno)
- Ho (Heme oxygenase): marker via orthology, IEA based on Hmox1 (Rno)
- InR (Insulin-like receptor): marker via orthology, IEA based on Insr (Rno)
- Lcch3 (Ligand-gated chloride channel homolog 3): marker via orthology, IEA based on Gabrb1 (Rno)
- Mdr49 (Multi drug resistance 49): marker via orthology, IEA based on Abcb1b (Rno)
- Mdr50 (Multi drug resistance 50): marker via orthology, IEA based on Abcb1b (Rno)
- Mdr65 (Multi drug resistance 65): marker via orthology, IEA based on Abcb1b (Rno)
- Nos (Nitric oxide synthase): marker via orthology, IEA based on Nos1 (Rno), Nos2 (Rno)
- sima (similar): marker via orthology, IEA based on Hif1a (Rno)
- Zw (Zwischenferment): marker via orthology, IEA based on G6pd (Rno)

Further genes annotated to more specific terms (10):
- CG5906 (uncharacterized protein)
- Mpv17 (Mitochondrial inner membrane protein MPV17)
- mEFG1 (mitochondrial translation elongation factor G 1)
- CG14777 (uncharacterized protein)
- plh (pasang lhamu)
- TFAM (mitochondrial transcription factor A)
- CG1662 (uncharacterized protein)
- CG12355 (uncharacterized protein)
- CG14778 (uncharacterized protein)
- CG32262 (uncharacterized protein)
